iron import into cell
Escherichia coli K-12, Gene Ontology annotations

The directed movement of iron ions from outside of a cell into the cytoplasmic compartment. This may occur via transport across the plasma membrane or via endocytosis.

Identifier: GO:0033212
Parent terms: is a iron ion transport; is a intracellular iron ion homeostasis; is a establishment of localization in cell
Child terms with annotated genes: iron ion import across plasma membrane (11); heme import into cell (5); siderophore-dependent iron import pathway (23)
Aspect: biological process
Evidence codes: EXP inferred from experiment; IBA biological aspect of ancestor; IEA electronic annotation; IGC genomic context; NAS non-traceable author statement

Genes annotated directly (11):
- efeB (heme-containing peroxidase/deferrochelatase): acts upstream of or within, EXP PMID:19564607 | involved in, IEA
- fecB (ferric citrate ABC transporter periplasmic binding protein): involved in, NAS PMID:2651410
- fecC (ferric citrate ABC transporter membrane subunit FecC): involved in, NAS PMID:2651410
- fecD (ferric citrate ABC transporter membrane subunit FecD): involved in, NAS PMID:2651410
- fecE (ferric citrate ABC transporter ATP binding subunit): involved in, NAS PMID:2651410
- feoC (Fe(2(+)) transport protein FeoC): involved in, IGC PMID:16718600
- fepB (ferric enterobactin ABC transporter periplasmic binding protein): involved in, NAS PMID:10986237
- fepC (ferric enterobactin ABC transporter ATP binding subunit): involved in, NAS PMID:10986237
- fepD (ferric enterobactin ABC transporter membrane subunit FebD): involved in, NAS PMID:10986237
- fepG (ferric enterobactin ABC transporter membrane subunit FepG): involved in, NAS PMID:10986237
- nfeF (NADPH-dependent Fe(3(+))-chelate reductase): involved in, IBA

Complexes and other annotated entities (2):
- Ferric-enterobactin ABC transporter complex: involved in, NAS PMID:10986237
- Ferric-citrate ABC transporter complex: involved in, NAS PMID:2651410

Further genes annotated to more specific terms (21):
ccmA, ccmB, ccmC, ccmD, ccmE, cirA, exbB, fecA, feoB, fepA, fepE, fes, fhuA, fhuB, fhuC, fhuD, fhuE, fhuF, fiu, pqqU, zupT
